Disease: autosomal recessive osteopetrosis 1
Species: Caenorhabditis elegans
Database: Alliance of Genome Resources disease annotations
Description: An osteopetrosis characterized by autosomal recessive inheritance that has material basis in homozygous or compound heterozygous mutation in the TCIRG1 gene on chromosome 11q13.2.
Identifier: DOID:0110942
Synonyms: Albers-Schonberg Disease, Autosomal Recessive; infantile malignant osteopetrosis 1; Marble Bones, Autosomal Recessive; OPTB1; TCIRG1-RELATED CONDITION; TCIRG1-RELATED DISORDERS
Parent terms: is a autosomal recessive disease; is a osteopetrosis
Evidence codes: IEA electronic annotation

Associated genes (5):
- vha-5 (V-type proton ATPase 116 kDa subunit a 2): implicated via orthology, IEA based on VPH1 (Sce)
- unc-32 (V-type proton ATPase 116 kDa subunit a 1): implicated via orthology, IEA based on Tcirg1 (Mmu), VPH1 (Sce)
- vha-7 (V-type proton ATPase 116 kDa subunit a 4): implicated via orthology, IEA based on TCIRG1 (Hsa), Tcirg1 (Mmu), VPH1 (Sce)
- vha-6 (V-type proton ATPase 116 kDa subunit a 3): implicated via orthology, IEA based on VPH1 (Sce)
- C24A3.1 (Kinesin-like protein;t-SNARE coiled-coil homology domain-containing protein): implicated via orthology, IEA based on Ccdc154 (Mmu)
